Organism: Candidozyma auris
Source: Gene Ontology annotations
Aspect: molecular function
Evidence codes: IEA electronic annotation

Genes annotated directly (2):
- B9J08_004448: enables, IEA
- B9J08_002974: enables, IEA

GO term: dethiobiotin transmembrane transporter activity
Enables the transfer of dethiobiotin from one side of a membrane to the other.
Identifier: GO:1901604
Parent terms: is a monocarboxylic acid transmembrane transporter activity
